Cathepsin D (CTSD)
Therapeutic Target Database, clinical trial target

Gene: CTSD
Synonyms: CPSD; CD
Class: Peptidase
EC number: EC 3.4.23.5
Function: Plays a role in APP processing following cleavage and activation by ADAM30 which leads to APP degradation. Involved in the pathogenesis of several diseases such as breast cancer and possibly Alzheimer disease. Acid protease active in intracellular protein breakdown.

Drugs by highest clinical status
Clinical trial: PMID10498202C1 (inhibitor)
Terminated: CI-992 (inhibitor)
Investigative: N-Aminoethylmorpholine (inhibitor); 1h-Benoximidazole-2-Carboxylic Acid (inhibitor); GRL-7234 (inhibitor); S-Methylcysteine (inhibitor); Carbocyclic Peptidomimetic (inhibitor); KNI-10006 (inhibitor); PMID8410973C3 (inhibitor); Grassystatin a (inhibitor); Alpha-D-Mannose (inhibitor)
